Bartonella schoenbuchensis R1: curated Gene Ontology annotations
Source: UniProt-GOA
Evidence codes: IDA direct assay; IPI physical interaction

AMPylase activity (molecular function, GO:0070733)
- vbhT (Protein adenylyltransferase VbhT): enables, IDA PMID:22266942; enables, IDA PMID:23738009

ATP binding (molecular function, GO:0005524)
- vbhT: enables, IDA PMID:23738009

magnesium ion binding (molecular function, GO:0000287)
- vbhT: enables, IDA PMID:23738009

protein binding (molecular function, GO:0005515)
- vbhT: enables, IPI with UniProtKB:E6Z0R4 PMID:22266942; enables, IPI with UniProtKB:E6Z0R4 PMID:23738009
- B11C_100027 (Antitoxin VbhA): enables, IPI with UniProtKB:E6Z0R3 PMID:22266942; enables, IPI with UniProtKB:E6Z0R3 PMID:23738009

protein homodimerization activity (molecular function, GO:0042803)
- vbhT: enables, IDA PMID:23738009

negative regulation of protein adenylylation (biological process, GO:1900723)
- B11C_100027: involved in, IDA PMID:22266942

protein adenylylation (biological process, GO:0018117)
- vbhT: involved in, IDA PMID:22266942
